Organism: Mus musculus
Source: Mouse Genome Informatics, Mammalian Phenotype annotations of single-gene genotypes
Further genes annotated only to more specific terms: 1042

Genes whose perturbation gives this phenotype (12):
- Adck2 (aarF domain containing kinase 2): Adck2<tm1(KOMP)Vlcg>/Adck2<+> PMID:31480808
- Ghrl (ghrelin): Ghrl<tm1Mws>/Ghrl<tm1Mws> PMID:15148384
- Gip (gastric inhibitory polypeptide): Gip<tm1Nina>/Gip<tm1Nina> PMID:31977316
- Gpbar1 (G protein-coupled bile acid receptor 1): Gpbar1<tm1Ktan>/Gpbar1<tm1Ktan> PMID:17065403; Gpbar1<tm1Ktan>/Gpbar1<+> PMID:17065403
- Gpr82 (G protein-coupled receptor 82): Gpr82<tm1Shbg>/Gpr82<tm1Shbg> PMID:22216272; Gpr82<tm1Shbg>/Y PMID:22216272
- Lep (leptin): Lep<ob>/Lep<ob> PMID:12453895
- Nos3 (nitric oxide synthase 3, endothelial cell): Nos3<tm1Plh>/Nos3<tm1Plh> PMID:18206129
- Pitx1 (paired-like homeodomain transcription factor 1): Pitx1<tm1Rsd>/Pitx1<+> PMID:21775501
- Pnpla7 (patatin-like phospholipase domain containing 7): Pnpla7<tm1.2Murm>/Pnpla7<tm1.2Murm> PMID:36719796
- Samd1 (sterile alpha motif domain containing 1): Samd1<tm1Pfi>/Samd1<+> PMID:36810619
- Slc25a25 (solute carrier family 25 (mitochondrial carrier, phosphate carrier), member 25): Slc25a25<tm1.1Kz>/Slc25a25<tm1.1Kz> PMID:21296886
- Tchp (trichoplein, keratin filament binding): Tchp<tm1Inag>/Tchp<tm1Inag> PMID:33691104

Phenotype: abnormal adipose tissue amount
more or less than the normal total amount of connective tissue composed of fat cells
Identifier: MP:0005452
Parent terms: is a abnormal adipose tissue morphology
Child terms with annotated genes: abnormal brown adipose tissue amount (79); abnormal white adipose tissue amount (132); decreased abdominal adipose tissue amount (23); absent epididymal fat pad (1); increased total body fat amount (399); decreased total body fat amount (476); increased abdominal adipose tissue amount (12); abnormal subcutaneous adipose tissue amount (124)
